Organism: Mus musculus
Source: Mouse Genome Informatics, Mammalian Phenotype annotations of single-gene genotypes

Genes whose perturbation gives this phenotype (2):
- Cdkn1a (cyclin dependent kinase inhibitor 1A): Cdkn1a<tm1Tyj>/Cdkn1a<tm1Tyj> PMID:11507077
- Ppard (peroxisome proliferator activator receptor delta): Ppard<tm1Jps>/Ppard<tm1Jps> PMID:15033975

Phenotype: increased sebaceous gland adenoma incidence
greater than the expected number of a benign epithelial neoplasm with a glandular organization arising in any sebaceous gland, occurring in a specific population in a given time period
Identifier: MP:0013383
Parent terms: is a increased adenoma incidence; is a increased sebaceous gland tumor incidence
